# PMC2908768__F4

Organism: Homo sapiens
Source: Harmonizome dataset PFOCR Pathway Figure Associations 2024
Set type: pathway
Association: protein-pathway associations extracted from figures in published literature
Measurement: association by literature curation

Cytokine signaling through the Jak/Stat pathway in mammary gland development (Pathway Figure Optical Character Recognition, )

Genes (11):
- IL13 (interleukin 13)
- IL4 (interleukin 4)
- JAK1 (Janus kinase 1)
- JAK2 (Janus kinase 2)
- OSM (oncostatin M)
- OSMR (oncostatin M receptor)
- PRL (prolactin)
- SAA1 (serum amyloid A1)
- SOCS1 (suppressor of cytokine signaling 1)
- SOCS3 (suppressor of cytokine signaling 3)
- STAT3 (signal transducer and activator of transcription 3)

Study: PMC2908768
Link: https://pfocr.wikipathways.org/figures/PMC2908768__F4.html
